Gene list: PMC10119310-41598 2023 33059 MOESM4 ESM.xlsx-KEGG-geneset-IRF5 IRF5
Species: Homo sapiens
Database: Enrichr library Rummagene transcription factors
Study: PMC10119310
Set type: gene sets mined from supplementary tables of open-access papers
Resource: https://rummagene.com/

Genes (39):
- ADCY9 (adenylate cyclase 9)
- AK3 (adenylate kinase 3)
- ANAPC11 (anaphase promoting complex subunit 11)
- AP1M1 (adaptor related protein complex 1 subunit mu 1)
- BCR (BCR activator of RhoGEF and GTPase)
- CD48 (CD48 molecule)
- CDKN2D (cyclin dependent kinase inhibitor 2D)
- CLDN3 (claudin 3)
- CREB3L2 (cAMP responsive element binding protein 3 like 2)
- CRK (CRK proto-oncogene, adaptor protein)
- DNAI2 (dynein axonemal intermediate chain 2)
- DVL2 (dishevelled segment polarity protein 2)
- FSHB (follicle stimulating hormone subunit beta)
- GABRP (gamma-aminobutyric acid type A receptor subunit pi)
- GRIN2A (glutamate ionotropic receptor NMDA type subunit 2A)
- GRM5 (glutamate metabotropic receptor 5)
- H3C13 (H3 clustered histone 13)
- H3C14 (H3 clustered histone 14)
- H3C15 (H3 clustered histone 15)
- HLA-DMB (major histocompatibility complex, class II, DM beta)
- IL10RB (interleukin 10 receptor subunit beta)
- ITGA9 (integrin subunit alpha 9)
- MAP3K6 (mitogen-activated protein kinase kinase kinase 6)
- MSN (moesin)
- NDUFA7 (NADH:ubiquinone oxidoreductase subunit A7)
- NDUFA8 (NADH:ubiquinone oxidoreductase subunit A8)
- OR1L4 (olfactory receptor family 1 subfamily L member 4)
- OR1L6 (olfactory receptor family 1 subfamily L member 6)
- PIK3CB (phosphatidylinositol-4,5-bisphosphate 3-kinase catalytic subunit beta)
- PIK3R2 (phosphoinositide-3-kinase regulatory subunit 2)
- PPP2R1B (protein phosphatase 2 scaffold subunit Abeta)
- PRDM4 (PR/SET domain 4)
- PRPF4 (pre-mRNA splicing tri-snRNP complex factor PRPF4)
- PSD4 (pleckstrin and Sec7 domain containing 4)
- RAB13 (RAB13, member RAS oncogene family)
- RAMP2 (receptor activity modifying protein 2)
- RELT (RELT TNF receptor)
- TSC1 (TSC complex subunit 1)
- UNC5C (unc-5 netrin receptor C)
